Organism: Danio rerio
Source: FishEnrichr library GO Molecular Function 2018
Set type: genes annotated to a Gene Ontology molecular function

Genes (182):
nr1i2, purab, purbb, six2b, LOC100535468, nono, foxk2, hif1ab, rai1, tcf7l1a, rarga, ppardb, zgc:77151, znf692, tead1a, si:ch211-165g14, bcl11aa, si:ch73-138e16, rbmx, insm1a, carm1, foxa1, six9, lef1, LOC100332847,
mef2ca, rreb1b, six6b, nr5a1b, pspc1, pparg, six3b, tcf7l1b, insm1b, jmjd1cb, zfhx3b, nr1d2b, znf541, e2f7, sall3b, nfe2l2a, tead3b, tcf7, bcl11bb, smad5, si:dkey-19b23, sall1a, vdra, vdrb, raraa,
creb3l2, zgc:113102, rcor1, klf2a, tbpl1, arid5a, fev, zgc:174574, LOC101882465, nr1d4a, ikzf2, pparda, zfhx4, mybbp1a, thraa, max, nr5a1a, rargb, mafk, znf296, mideasa, nfe2l1a, rfx3, si:ch211-89o9, sall3a,
rarab, nr1h3, sall2, arid5b, tbxta, sfpq, tbx16, tcf7l2, thrab, rbl2, six3a, si:ch211-212k18, irf7, foxh1, men1, bmal1a, rcor3, cdk9, per3, nr1d4b, nfe2, nr5a5, LOC100535969, foxk1, cdk13,
puraa, ash2l, six7, tcf21, arid4a, nfe2l1b, foxn1, per2, nr1h4, jmjd1ca, srfb, nr1h5, tbpl2, si:ch211-262e15, hif1al, six2a, pparaa, drap1, ikzf1, six4b, rest, nr1d1, si:dkey-94l16, tomm20a, znf148,
si:ch73-386h18, foxa2, neurog1, cdk12, epas1b, irf3, tbp, zbtb12, srfa, rfx6, mef2d, purba, purg, tead3a, macroh2a2, nfe2l2b, taf9, tcf20, kdm3b, per1b, rbl1, grhl2b, nr5a2, tead1b, dr1,
per1a, sall1b, six1b, myod1, mideasb, zgc:113377, taf3, rb1, mgaa, creb3l1, smad4a, wnt11, si:ch73-109d9, ikzf5, six6a, bach1b, six4a, six5, bcl11ba, irf1b, thrb, mef2aa, sall4, taf7, rreb1a,
six1a, taf2, vsx1, pparab, nfe2l3, bcl11ab, rcor2

Gene set: transcription regulatory region DNA binding (GO:0044212)
